# ZNF468 (zinc finger protein 468)

Organism: Homo sapiens
Source: ChEA3 tissue library, retina
Content: genes co-expressed with the factor in samples of this tissue

Co-expressed genes (300):
ARFGEF2, MTMR8, VPS26C, ZNF600, CLCN5, PATL1, ATXN1L, CTD-2331H12.5, PROSER2, RNF114, ZNF845, ZNF28, ARHGAP8, TGIF2-RAB5IF, SLC5A3, NFATC1, NPC1, GID4, PGPEP1, HERPUD1, ZNF317, TBC1D20, DIAPH2, ZNF816, XBP1,
PRRG1, FMNL2, CTD-2331H12.8, ADIPOR2, ACAA2, TMEM268, HSPA5, MTMR12, ITCH, CTD-3214H19.4, DERL1, TM9SF4, APP, NUAK2, FLCN, SMCR8, DMKN, CPNE8, STK4, ZNF702P, VAT1, CSNK2A2, CILP2, ARHGEF34P, NEDD4L,
ZNF473, TP53RK, NANP, PHKA1, HSD17B4, MBP, LOC102724560, WASF2, MKNK1, OCLN, ZNF320, ATF7, SLC16A5, GOSR1, PRICKLE3, KIAA0930, ZNF235, ZFP64, RP11-641D5.1, RPRD1B, BAIAP2L1, PIP4K2C, RPL23AP2, CSNK2A1, ZNF552,
ZNF217, HYOU1, BTN2A2, NKRF, ZNF57, RELB, MCOLN3, LRRC3, ZNF836, MIEF1, ZNF137P, SPINT2, AC002075.3, RHOF, ARMCX5, MAST3, ZNF449, MST1R, CTDSPL, ZNF587P1, ARHGEF35, ADM2, EIF1, EIF3D, RAB3D,
ARHGEF5, USP25, NCOA3, AP000304.12, GRB7, CLDN1, AIMP1P2, TIMD4, MORC2, HPS3, ZSCAN32, AC013467.1, SPATC1, CDCP1, AARS1, SPIRE1, TPT1P13, RBBP9, TTPAL, GP1BA, HMGB2P1, GNL3L, PABPC1L, CDK12, HAVCR1,
PKD1L3, CYYR1, AL356585.1, AL356585.2, PSEN1, AC013410.1, AHCY, PLEK2, EIF3FP1, SLC31A1, IRAK2, EDA, CRLS1, ZNF343, SLCO4A1, MTF1, ZNRF3, CD40, IFNAR2, EREG, ANKHD1-EIF4EBP3, GFPT1, JAK1, FAM53C, HMOX1,
ASLP1, PDZK1IP1, ARMC7, TXLNA, RRN3P3, NEURL3, OR2A7, PAX8, RP11-429A20.2, RPL26, NFE2L2, DUXAP9, FDX1P1, RP11-314N13.10, PANK2, HSCB, RPS6KA1, NSFL1C, YARS1, GALNS, TNFRSF10A, PPP4R1L, KCTD14, HSD17B1, WDR59,
WWC1, RP5-1049G16.4, TOM1L1, ADAMTSL5, NFU1P2, MRPL42P6, WIPF2, CFAP144, PRSS22, CMIP, GDF15, YES1P1, MOB3A, RARRES2P6, BRD2, DUXAP8, N4BP1, H2AB3, RP11-303G3.6, CDC42P1, DFFA, IL17C, NDUFA9P1, RP11-191L9.5, ADGRG6,
S100A5, MAVS, CPEB2, UBE2V1, FBXO7, PTPN14, BLOC1S5-TXNDC5, PRKAG2, ZNF587B, TNFSF18, KLHL36, ICAM1, IL17RA, RBM22P3, RP11-467P22.5, TNF, IL6, FECH, MYO1D, SMOX, ENDOU, P4HA2, RP13-492C18.2, KIRREL1, NKPD1,
SGK2, RHOQ, RNF185, RP11-365D23.4, HDAC8, YTHDF1, HOXD10, HM13, ULBP1, PTPN3, WASHC5, TRIML2, PIP5KL1, FLNB, C5orf22, AC013444.1, ITGB3, RP11-87N3.6, PADI2, PHAF1, PLIN2, AADACL2, HSPA13, RAB19, HMSD,
PAX2, RP11-758B24.1, KDSR, HNF1B, RDH13, SRPRA, MOB3C, SRRD, SYNRG, HOXD8, IER3, ZBTB33, CCL20, AREG, PSD4, ZNF565, SLC38A7, RALGAPB, PISD, AKIRIN1, NUGGC, UTP4, GCC1, ZNF813, SERBP1P4,
NFS1, AP000705.6, ERBB3, RP11-383F6.1, MAPRE1, HELZ2, EIF3C, USP27X, ASIP, FERMT1, TRIB3, CTNS, ISG20L2, KLRC2, CH507-9B2.5, ABCB7, PARP12, RP11-686G8.1, C3, ZNF18, GNS, TRIM25, AP2B1, GMIP, ICOSLG
